Transcription factor: opa (odd paired)
Species: Drosophila melanogaster
Database: TFLink, small- and large-scale evidence

Targets (2):
- Alk (Anaplastic lymphoma kinase)
- slp1 (sloppy paired 1)
